GO term: L-tryptophan catabolic process
Species: Candida albicans SC5314
Database: Gene Ontology annotations
Description: The chemical reactions and pathways resulting in the breakdown of L-tryptophan.
Identifier: GO:0006569
Synonyms: tryptophan breakdown; tryptophan catabolism; tryptophan degradation
Parent terms: is a amino acid catabolic process; is a aromatic amino acid catabolic process; is a indole-containing compound catabolic process; is a proteinogenic amino acid catabolic process
Aspect: biological process
Evidence codes: IBA biological aspect of ancestor; IEA electronic annotation; ISS sequence or structural similarity

Genes annotated directly (2):
- CAALFM_C108490WA (kynureninase): acts upstream of or within, IEA | involved in, IBA
- CAALFM_C500800CA (dioxygenase): acts upstream of or within, IEA; ISS PMID:15728502 | involved in, IBA
